Compound: ACTH
Species: Homo sapiens
Database: DGIdb

Targets (6):
- TPM3 (tropomyosin 3): NCI
- NR5A1 (nuclear receptor subfamily 5 group A member 1): NCI
- BDNF (brain derived neurotrophic factor): NCI
- CYP2D6 (cytochrome P450 family 2 subfamily D member 6 (gene/pseudogene)): NCI
- THBS1 (thrombospondin 1): NCI
- LDLR (low density lipoprotein receptor): NCI
